Organism: Homo sapiens
Source: Enrichr library ClinVar 2025
Set type: genes associated with a disease
Resource: https://www.ncbi.nlm.nih.gov/clinvar/

Genes (11):
CDON CNOT1 GLI2 LMBR1 PTCH1 SH2D1A SHH SIX3 STAG2 TGIF1 ZIC2

Set: HOLOPROSENCEPHALY
